Gene list: Congenital scar
Species: Homo sapiens
Database: Enrichr library DisGeNET
Set type: genes associated with a disease
Resource: https://www.disgenet.org

Genes (17):
- DLL4 (delta like canonical Notch ligand 4)
- NOTCH1 (notch receptor 1)
- COX7B (cytochrome c oxidase subunit 7B)
- TFAP2A (transcription factor AP-2 alpha)
- LAMB3 (laminin subunit beta 3)
- DSP (desmoplakin)
- LAMA3 (laminin subunit alpha 3)
- ITGA6 (integrin subunit alpha 6)
- ITGB4 (integrin subunit beta 4)
- RBPJ (recombination signal binding protein for immunoglobulin kappa J region)
- EOGT (EGF domain specific O-linked N-acetylglucosamine transferase)
- COL7A1 (collagen type VII alpha 1 chain)
- COL17A1 (collagen type XVII alpha 1 chain)
- PLEC (plectin)
- DOCK6 (dedicator of cytokinesis 6)
- ARHGAP31 (Rho GTPase activating protein 31)
- LAMC2 (laminin subunit gamma 2)
